Set: Subcutaneous Hemorrhage
Species: Homo sapiens
Database: Enrichr library GeDiPNet 2023
Set type: genes associated with a disease
Resource: http://gedipnet.bicnirrh.res.in/

Genes (13):
CBS, EPHB2, KRT14, KRT5, MYORG, NOTCH3, PDGFB, PDGFRB, PLOD1, PTEN, SLC20A2, SLC35A1, XPR1
